Synaptic term: synaptic vesicle neurotransmitter loading
Species: Homo sapiens
Database: SynGO expert annotations, shown on human orthologs
Identifier: GO:0098700
Parent terms: under synaptic vesicle cycle
Child terms with annotated genes: regulation of synaptic vesicle neurotransmitter loading (2)

Genes annotated directly (7):
- SLC17A5 (solute carrier family 17 member 5): (Cultured neurons, Non-neuronal tissue, RNAi / shRNA, Antibody, Antagonist / agonist, Electron Microscopy, Confocal, Western blot) PMID 18695252
- SLC17A6 (solute carrier family 17 member 6): (Non-neuronal tissue, Over-expression, Biochemical fractionation, Transmembrane transport assay) PMID 11502256
- SLC17A7 (solute carrier family 17 member 7): (Intact tissue, Genetic transformation, Biochemical fractionation, Transmembrane transport assay) PMID 15118123
- SLC17A8 (solute carrier family 17 member 8): (Non-neuronal tissue, Over-expression, Biochemical fractionation, Transmembrane transport assay) PMID 12097496
- SLC18A2 (solute carrier family 18 member A2): (Intact tissue, Genetic transformation, Electrophysiology) PMID 9427251
- SLC18A3 (solute carrier family 18 member A3): (Cultured neurons, Over-expression, Whole-cell patch clamp) PMID 9182805; (Intact tissue, Antagonist / agonist, Biochemical fractionation, radioisotope assay evidence) PMID 4075114
- SLC32A1 (solute carrier family 32 member 1): (Non-neuronal tissue, Over-expression, Biochemical fractionation, Transmembrane transport assay) PMID 9349821

Further genes annotated to more specific terms (2):
- GAPDH (glyceraldehyde-3-phosphate dehydrogenase)
- SLC10A4 (solute carrier family 10 member 4)
